# response to nitric oxide

Organism: Homo sapiens
Source: Gene Ontology annotations
Aspect: biological process
Evidence codes: IC inferred by curator; IDA direct assay; IEA electronic annotation; IMP mutant phenotype

Any process that results in a change in state or activity of a cell or an organism (in terms of movement, secretion, enzyme production, gene expression, etc.) as a result of a nitric oxide stimulus.

Genes annotated directly (6):
- EGLN1 (egl-9 family hypoxia inducible factor 1): involved in, IDA PMID:21601578
- SCN11A (sodium voltage-gated channel alpha subunit 11): involved in, IEA
- CCR7 (C-C motif chemokine receptor 7): involved in, IC PMID:16249377
- TXN (thioredoxin): involved in, IMP PMID:16408020; IMP PMID:17606900
- CCL19 (C-C motif chemokine ligand 19): involved in, IDA PMID:16249377
- FBN1 (fibrillin 1): involved in, IEA

Further genes annotated to more specific terms (16):
- ATP5F1A (ATP synthase F1 subunit alpha)
- KCNC2 (potassium voltage-gated channel subfamily C member 2)
- MTR (5-methyltetrahydrofolate-homocysteine methyltransferase)
- PTPN1 (protein tyrosine phosphatase non-receptor type 1)
- AQP1 (aquaporin 1 (Colton blood group))
- RASD1 (ras related dexamethasone induced 1)
- MMP3 (matrix metallopeptidase 3)
- CCNA2 (cyclin A2)
- GUCY1B1 (guanylate cyclase 1 soluble subunit beta 1)
- CDK2 (cyclin dependent kinase 2)
- AIFM1 (apoptosis inducing factor mitochondria associated 1)
- CRK (CRK proto-oncogene, adaptor protein)
- CFLAR (CASP8 and FADD like apoptosis regulator)
- DPEP1 (dipeptidase 1)
- FOXO1 (forkhead box O1)
- HNRNPD (heterogeneous nuclear ribonucleoprotein D)

Identifier: GO:0071731
Parent terms: is a response to nitrogen compound; is a response to oxygen-containing compound
Child terms with annotated genes: cellular response to nitric oxide (16)
